ZNF829 (zinc finger protein 829)
Homo sapiens, ChEA3 tissue library, lymphatic

Content: genes co-expressed with the factor in samples of this tissue

Co-expressed genes (300):
PCDHB11, ELMOD1, CTD-2026D20.3, FAM74A4, KCNG4, MLANA, MYL10, CSTL1, PSPN, CLVS1, SLC9B1, DTWD2, ZNF273, ZNF20, ZNF208, FADS6, TAF9BP1, GIGYF2, WASF4P, RP11-583F2.1, RP11-526A4.1, ETFBKMT, MORF4L1P1, ZNF835, NPHP1,
ADAM3A, PDILT, C20orf144, MORN3, SLC30A8, GPR22, NAP1L1P2, PDE4C, POLR2CP1, EIF4A1P5, RP11-548H18.2, MRO, RP11-216N14.7, ELAVL2, STMN1P1, CYP51A1P2, TRAPPC2, CNGA1, CBX3P9, ZNF470, HNRNPA3P6, MPRIPP1, PUDPP2, VDAC1P4, RP13-383K5.4,
RP11-46A10.6, IGHV1OR15-3, THRAP3P1, RP11-117N2.2, SPP2, CTD-2561J22.3, ZNF614, RP11-397G5.2, FABP5P11, CBX3P1, RP11-261C10.8, DNAAF8, CRIPTOP5, RP11-326E7.1, MEMO1P1, CTC-329H14.1, ZFYVE9P1, KRT8P31, TCEAL6, FTH1P11, RP11-536C10.12, UNC93B3, RP11-100N21.1, AC068522.4, RP11-472B18.1,
TBC1D3JP, NPM1P39, METTL6, RPL26P19, RPL13AP25, CEP76, U47924.6, RP11-540D14.8, OR14K1, HK2P1, PGBD4, KLHL8, FTH1P10, DISP1, CPEB3, AC073052.1, RPL36AP48, ZDHHC8BP, ZNF14, SFT2D3, CTBP2P8, CASP14, TTC23L, HSP90AB3P, ZNF431,
BUD13P1, DMC1, FTH1P12, RP11-228M15.1, DAPP1, ADGRF3, C2orf69, ACSBG2, RP11-618P17.4, PMP2, ATP8B5P, RP11-329A14.1, RBM48, POLN, FTH1P20, CCDC162P, TGIF2-RAB5IF, IRAK1BP1, RP4-635A23.4, KCNK3, MS4A6E, CAPS2, NEDD8-MDP1, PIH1D2, RP11-548K23.11,
PRRG2, COG8, LRRC36, IGHV3-62, PDZD7, TUBBP2, RP5-877J2.1, SLC35D4, GNRHR2, SYP, ZNF417, TM2D1, TAF8, FUT6, ANKRD26, SLC16A10, EVI5, H2BC19P, RBBP5, PABIR3, ALG11, TBX19, ZNF675, GALK2, C17orf67,
SNURF, ZNF93, PTCHD1, METTL2A, ANKRD20A19P, MAB21L1, RAD51D, GABRA2, IGKV3-7, ZNF419, ASB16, DIRAS1, ZNF554, PHLPP2, H2BP1, ARL11, PPM1E, ZNF528, DDI2, ZNF782, KRABD5, TMEM106A, CCNP, ZNF773, WDSUB1,
MAPKAPK5, CCDC178, TMLHE, HNRNPA1P54, RP11-32B5.1, ATCAY, CTD-2647E9.1, ZNF264, EEF1A1P30, GDPGP1, PRR14L, EIF3FP3, KANSL1L, CTC-487M23.8, RCOR1, JHY, ZNF736, AC108868.3, ZNF26, RP11-887P2.3, PLEKHD1, PTRH2, ZNF490, FCGR2A, SNX27,
NEXMIF, CYP46A1, INTS6, RPS11P5, PRND, ATP6V0D2, FAM228B, DNLZ, USP42, MYH7B, PSORS1C1, RSF1, TXNDC16, RP11-255H23.2, ADAMTS20, RAD50, PSMG4, SLC35E3, RNGTT, KCNS1, VPS53, LCOR, GEMIN2, IL6STP1, GATC,
NRDE2, AK9, ZNF382, RP11-2I17.1, CRYZL1, TRIM72, CCDC125, IMMP1L, CCDC150, COL19A1, FAM184B, ZNF708, SYNPO2L, SNW1, SPRING1, CLCC1, FAM227A, ZNF770, TIRAP, PNPLA3, CEP63, RP11-849F2.10, LRFN1, CA5B, RALYL,
ABRA, ANKUB1, LRP2BP, ALG14, CATSPER2, RUFY2, CCDC157, ZFAND4, DUSP8P5, SYDE2, ZNF841, SPATA33, ZNF627, ZNF506, SIMC1, DNAJC24, SLC27A1, KCTD6, ZNF793, DUSP28, ZNF426, FAM86EP, GPRASP3, IGHV3-74, SSR4P1,
ZNF766, ZNF324B, FBXL20, SSTR2, C4orf36, PTGES3P1, PKD2L1, NOTO, ZNF347, NRIP3, ZFP42, TBC1D12, RP11-648O15.1, RGPD8, MEGF10, RP11-490H24.5, TSPAN10, TPTE2P5, LRIG2, AC009487.6, L3MBTL4, NPW, BAG4, EFCAB13, ZNF420
